# PD182446

Organism: Homo sapiens
Source: Probes & Drugs

Targets (8):
- HTR1A (5-hydroxytryptamine receptor 1A): cellular pActivity 5.97
- HTR1D (5-hydroxytryptamine receptor 1D): cellular pActivity 5.9
- HTR2A (5-hydroxytryptamine receptor 2A): cellular pActivity 6.36
- HTR2C (5-hydroxytryptamine receptor 2C): cellular pActivity 6.68
- HTR3A (5-hydroxytryptamine receptor 3A): biochemical pActivity 6.76
- HTR5A (5-hydroxytryptamine receptor 5A): cellular pActivity 7.37
- HTR6 (5-hydroxytryptamine receptor 6): cellular pActivity 5.94
- HTR7 (5-hydroxytryptamine receptor 7): cellular pActivity 6.53
